Transcription factor: ZNF316 (zinc finger protein 316)
Species: Homo sapiens
Database: ChEA3 tissue library, lung
Content: genes co-expressed with the factor in samples of this tissue

Co-expressed genes (300):
CRAMP1, LMNTD2, ZSWIM8, TNK2, DOT1L, TSC2, AGAP6, NEURL4, NUMA1, ZMIZ2, HDAC7, SIN3B, EML3, NRBP2, PPP1R9B, GFOD3P, MBD6, SNRNP70, RIPOR1, TMEM94, RAB11FIP3, MLLT1, TUBGCP6, FBRSL1, CAPN3,
GIGYF1, TAF1C, SETD1B, PRR12, ARAP1, ZNF205, REXO1, RGL3, ARVCF, LENG8, CFAP410, CAPN15, MROH1, PLEKHM2, MAN2C1, SRRM2, CLCN7, RP11-958N24.1, ANAPC2, FUS, MIB2, NCOR2, WDTC1, TNRC18, FBRS,
ACAP3, MLLT6, TAOK2, AGAP4, SF1, CNOT12, CDK3, FLYWCH1, ATN1, PIEZO1, ARHGEF2, GLIS2, FAM193B, ANO8, PBX2, SH2B1, CICP14, PPP1R12C, ENGASE, EHBP1L1, AGAP3, MINK1, PACS2, PICK1, CELF6,
UPF1, THBS3, RP11-1212A22.4, VASH1, ARHGEF17, ARHGEF10L, ITIH4, MYO15B, MAP3K11, SORBS3, INO80E, CDC42BPG, FBXL19, VPS51, DMPK, WDR81, CIC, SLC25A29, SGSM2, NBEAL2, GAK, CEP170B, MAPK8IP3, ABR, PPP6R2,
EPS8L2, CCM2L, ACIN1, RP11-949J7.8, KMT2B, CYP4F24P, KIFC2, PHF2, FHOD1, NADK, PCBP2, ALX3, SHANK3, PLXNB1, CUL9, PRKCZ, SH3GLB2, DAB2IP, SBNO2, RNF44, CCDC183, MTA1, ADCY6, PPP1R26, SBF1,
HDAC10, SELENON, PLXNB2, DOCK6, PNPLA2, RP11-1212A22.1, BAG6, TYK2, ATXN2L, PHRF1, WDR6, RP11-106M3.2, HEXD, DYNLL2, ESRRA, PCED1A, SKI, PKD1P1, ZNF444, DVL3, DNAJB2, DGCR8, ZNF598, JMJD7-PLA2G4B, ARFGAP1,
BAHCC1, MAZ, GABBR1, MAN2A2, ATXN7L3, PNPLA6, BAHD1, MIDN, SREBF2, TLE5, SLC38A10, HNRNPUL2, AGRN, PDPK1, MED25, ALS2CL, SAPCD1, HCG9P5, ZDHHC8, INPPL1, TNS2, CPSF7, BICDL2, MEGF6, RERE,
LTBP3, NKX2-1, RP5-1187M17.10, AKAP17A, PCNX3, ZSWIM9, ITPRIPL2, CSNK1D, PPP1R16A, TRIM8, TMEM259, MGRN1, CIRBP, PDPK2P, RAPGEF3, OPLAH, ZNF512B, SYMPK, ILF3, INTS1, RP11-250H24.2, PLXND1, RXRA, MAP3K6, PKN1,
DNM2, TMEM63B, CASKIN2, PIGQ, NPEPL1, NOTCH1, DENND4B, TEPSIN, RP11-141C7.2, PDPR, CHMP4B, KMT2D, TLNRD1, GOLGA8B, RP11-309L24.4, TRIOBP, ZNF710, CACFD1, DGCR2, PKD1, CPSF1, BCAM, SRCAP, PNPLA7, KIF1C,
SCAF1, ARAP3, SLC12A9, TLE2, CAMKK2, TBC1D14, DTX4, ZBTB22, KRTAP5-2, AGAP5, AC213203.1, LSM14B, TOM1L2, RP11-274B21.2, VEGFA, SCRIB, CAMSAP3, CLASRP, LZTR1, KAT2A, RP11-419C5.2, PEX5, HELZ2, TENT4A, SUGP2,
DDX39B, RAB43, ZNF358, USF2, TFAP2E, SRF, PRRC2B, ARHGEF25, CHKB-CPT1B, DAZAP1, CHAD, LAMA5, KHNYN, EME2, ITPR3, AKT1, RP4-777O23.3, MATCAP1, MKNK2, ZBTB45P2, RP11-551L14.8, IMPA1P1, STAC3, CSAD, MT-ND6,
PINK1, ZNF865, CYP4F60P, AC138969.4, SUPT6H, RP11-274B21.3, ADAMTSL4, TMEM184B, NUP210P3, CREBBP, LEMD2, STAT6, RAI2, CCNL2, CDC42BPB, BMS1P3, MSL1, DRICH1, RXRB, EDC4, DHX38, VAV2, FAM156A, PLA2G6, ZBTB4
